microRNA set: VEGF binds to VEGFR leading to receptor dimerization
Species: Homo sapiens
Database: miEAA, miRPathDB Reactome mature

microRNAs (5):
hsa-miR-199a-3p hsa-miR-200b-3p hsa-miR-200c-3p hsa-miR-296-5p hsa-miR-361-5p
